Organism: Homo sapiens
Source: miEAA, GO Annotations indirect mature

microRNAs (35):
hsa-miR-548aq-3p hsa-miR-3943 hsa-miR-1251-3p hsa-miR-3613-3p hsa-miR-548ae-3p hsa-miR-6516-5p hsa-miR-548aj-3p hsa-miR-3139 hsa-miR-92a-3p hsa-miR-6888-3p hsa-miR-28-5p hsa-miR-7-5p hsa-miR-324-3p hsa-miR-6128 hsa-miR-3120-5p hsa-miR-3664-5p hsa-miR-544a hsa-miR-5695 hsa-miR-708-5p hsa-miR-335-5p hsa-miR-197-3p hsa-miR-371a-5p hsa-miR-4487 hsa-miR-5582-3p hsa-miR-218-5p
hsa-miR-208a-5p hsa-miR-548j-3p hsa-miR-208b-5p hsa-miR-548am-3p hsa-miR-3662 hsa-miR-548ah-3p hsa-miR-548x-3p hsa-miR-6505-5p hsa-miR-149-5p hsa-miR-1225-3p

microRNA set: protein localization to pericentriolar material (GO:1905793)
